Organism: Homo sapiens
Source: Harmonizome dataset GO Biological Process Annotations 2023
Set type: biological process
Association: gene-biological process associations from curated gene annotations
Measurement: association by literature curation

Genes (22):
DDX19A, DDX19B, DDX25, ENY2, GLE1, HHEX, IWS1, MCM3AP, NUP133, NUP93, NXF1, NXF2, NXF3, NXF5, PABPN1, PCID2, POLDIP3, SARNP, THOC2, ZC3H11A, ZC3H11B, ZC3H11D

Set: poly(A)+ mRNA export from nucleus
The directed movement of poly(A)+ mRNA out of the nucleus into the cytoplasm. (Gene Ontology, GO_0016973)
Link: http://amigo.geneontology.org/amigo/term/GO_0016973
